GO term: high-affinity iron permease complex
Species: Candidozyma auris
Database: Gene Ontology annotations
Description: A protein complex composed of a multicopper ferroxidase that oxidizes Fe(II) to Fe(III), and a ferric iron permease that transports the produced Fe(III) into the cell. In high-affinity transport the transporter is able to bind the solute even if it is only present at very low concentrations.
Identifier: GO:0033573
Synonyms: high affinity iron permease complex
Parent terms: is a plasma membrane protein complex; is a transmembrane transporter complex; is a ferroxidase complex
Aspect: cellular component
Evidence codes: IEA electronic annotation

Genes annotated directly: part of, IEA (4):
- B9J08_000170
- B9J08_000517
- B9J08_002464
- B9J08_003002
